# NAD(P)H dehydrogenase (quinone) activity

Organism: Mus musculus
Source: Gene Ontology annotations
Aspect: molecular function
Evidence codes: IBA biological aspect of ancestor; IDA direct assay; IEA electronic annotation; ISO sequence orthology

Catalysis of the reaction: NAD(P)H + H+ + a quinone = NAD(P)+ + a quinol.

Genes annotated directly (3):
- Cbr4 (carbonyl reductase 4): enables, IEA; ISO
- Nqo1 (NAD(P)H dehydrogenase, quinone 1): enables, IDA PMID:15386390; IDA PMID:16190898; IDA PMID:1914521; IEA; 2 more
- Nqo2 (N-ribosyldihydronicotinamide quinone reductase 2): enables, IBA

Further genes annotated to more specific terms (7):
- Adh4 (alcohol dehydrogenase 4 (class II), pi polypeptide)
- Aifm2 (apoptosis-inducing factor, mitochondrion-associated 2)
- Cbr1 (carbonyl reductase 1)
- Cbr3 (carbonyl reductase 3)
- Rtn4ip1 (reticulon 4 interacting protein 1)
- Vat1 (vesicle amine transport 1)
- Vat1l (vesicle amine transport protein 1 like)

Identifier: GO:0003955
Parent terms: is a oxidoreductase activity, acting on NAD(P)H, quinone or similar compound as acceptor
Child terms with annotated genes: NADPH dehydrogenase (quinone) activity (8); NADH dehydrogenase (quinone) (non-electrogenic) activity (4)
